Organism: Homo sapiens
Source: miEAA, miRPathDB GO Biological process mature

microRNAs (1):
- hsa-miR-26a-5p

microRNA set: mesenchymal-epithelial cell signaling
